Kinase: PRKX (protein kinase cAMP-dependent X-linked catalytic subunit)
Species: Homo sapiens
Database: KEA3, prePPI library
Content: binding partners predicted by PrePPI

Interacting proteins (345):
ABL1 ABL2 ACVR1 ADCK2 AKT1 AKT2 AKT3 ANKEF1 ANKIB1 ANKRD27 ANKRD50 ARAF ARPC1B ASB8 AURKA BMPR1A BMPR1B BMX BRAF BTK BTRC BUB1 CAMK1 CAMK1D CAMK2A
CAMK2D CAMK4 CAMKK1 CAMKK2 CASK CCNA1 CCNB1 CCNC CCND1 CCND2 CCND3 CCNE1 CCNF CCNG1 CCNG2 CCNY CCNYL1 CDC20 CDC42 CDK1 CDK13 CDK19 CDK2 CDK4 CDK5
CDK5R1 CDK6 CDK7 CDK8 CDK9 CHEK1 CHEK2 CHUK CILK1 CLK4 COBL CSK CSNK1A1 CSNK1A1L CSNK1D CSNK1E CSNK1G2 CSNK1G3 CSNK2A1 CSNK2A2 DAPK1 DAPK2 DAPK3 DCAF7 DCLK1
DCLK2 DDX3X DYRK1A DYRK1B DYRK2 DYRK3 DYRK4 EGFR EIF2AK2 EIF2S1 ELAVL1 EP300 ERBB2 ERBB3 ERN2 FBXW11 FER FES FGFR2 FRK FYN GABPB1 GABPB2 GNAI2 GNB1
GNB2 GNB4 GNB5 GRB2 GRK2 GRK3 GRK5 GSK3A GSK3B HDAC1 HDAC2 HIPK2 HIPK4 HNRNPDL HSP90AA1 HSP90AB1 HSPA4 HSPA8 IBTK IKBKB IKBKE ILK IRAK1 IRAK4 ITK
JAK1 JAK2 JAK3 KALRN KRAS KSR1 LATS1 LATS2 LCK LIMK1 LIMK2 LRRK2 LYN MAK MAP2K1 MAP2K3 MAP2K7 MAP3K1 MAP3K10 MAP3K11 MAP3K14 MAP3K19 MAP3K2 MAP3K20 MAP3K21
MAP3K3 MAP3K4 MAP3K5 MAP3K7 MAP3K8 MAP4K1 MAP4K5 MAPK1 MAPK11 MAPK12 MAPK13 MAPK14 MAPK15 MAPK3 MAPK4 MAPK6 MAPKAPK2 MAPKAPK5 MARK1 MARK2 MARK3 MARK4 MAST4 MASTL MATK
MELK MINK1 MKNK1 MKNK2 MSN MTOR MUSK MYLK3 MYLK4 NEDD4 NEDD4L NEK1 NEK10 NEK11 NEK2 NEK3 NEK4 NEK5 NEK6 NEK7 NEK8 NEK9 NFKB1 NFKBIA NLK
NOTCH1 NPLOC4 NPR1 NRBP1 NRBP2 NRK NUAK2 NUCLEOLIN OXSR1 PABPC1 PABPC4 PABPC5 PAK1 PAK2 PAK4 PAK6 PDCD11 PDPK1 PDPK2P PEAK1 PHIP PHKG1 PHKG2 PIK3R4 PIM1
PKIA PKM PKN1 PKN2 PKN3 PLK1 PLK2 PLK3 PLK4 PLS3 PNCK POLR2A PPID PPP1CA PPP1CB PPP1CC PRKAA1 PRKAA2 PRKACA PRKACB PRKACG PRKAR1A PRKAR1B PRKAR2A PRKAR2B
PRKCA PRKCB PRKCD PRKCE PRKCH PRKCI PRKCQ PRKCZ PRKD1 PRKD2 PRKD3 PRKG1 PRKG2 PRP4K PSKH1 PSKH2 PSMD1 PTK2 PTK2B PTK6 PTPN18 PTPN2 PTPRE PXK RAC1
RAF1 RET RHOA RIOK3 RIPK1 ROCK1 ROCK2 RPS3 RPS6KA1 RPS6KA2 RPS6KA3 RPS6KA4 RPS6KA5 RPS6KB1 RPS6KB2 RYK SCYL3 SGK1 SGK2 SGK3 SIK1 SIK2 SIK3 SLC25A5 SMAD3
SMAD6 SNRK SPTAN1 SPTBN1 SRC SRPK1 STAT1 STIP1 STK11 STK24 STK25 STK26 STK33 STK36 STK38 STK38L STK39 STK4 STK40 STX3 SUMO2 SUPT5H SYK TAOK1 TARS1
TEC TESK1 TGFBR1 TGFBR2 TNK2 TRIB1 TRIB3 TRIM28 ULK1 ULK2 ULK3 USP7 VCP XPO1 YWHAB YWHAE YWHAG YWHAH YWHAQ YWHAZ
